# muscle cell fate determination

Organism: Bos taurus
Source: Gene Ontology annotations
Aspect: biological process
Evidence codes: ISS sequence or structural similarity

The cell fate determination process in which a cell becomes capable of differentiating autonomously into a muscle cell regardless of its environment; upon determination, the cell fate cannot be reversed.

Genes annotated directly (1):
- MEF2C (myocyte enhancer factor 2C): involved in, ISS

Identifier: GO:0007521
Parent terms: is a cell fate determination; part of muscle cell fate commitment
